Relations of Homo sapiens INMT in MSigDB transcription factor motif sets, through Pathway Commons

INMT has its expression controlled by FOXI1; FOXJ1; FOXO4; TAL1; TCF4.